GO term: calcium:monoatomic cation antiporter activity involved in regulation of postsynaptic cytosolic calcium ion concentration
Species: Homo sapiens
Database: Gene Ontology annotations
Description: Any calcium:cation antiporter activity that is involved in regulation of postsynaptic cytosolic calcium ion concentration.
Identifier: GO:1905060
Synonyms: calcium:cation antiporter activity involved in regulation of postsynaptic cytosolic calcium ion levels
Parent terms: is a calcium:monoatomic cation antiporter activity
Aspect: molecular function
Evidence codes: IEA electronic annotation; ISS sequence or structural similarity

Genes annotated directly (2):
- SLC8A2 (solute carrier family 8 member A2): enables, ISS
- SLC8A3 (solute carrier family 8 member A3): enables, IEA
